# TG(20:2n6/15:0/22:4(7Z,10Z,13Z,16Z))

Organism: Homo sapiens
Source: Harmonizome dataset HMDB Metabolites of Enzymes
Set type: metabolite
Association: protein-metabolite associations by manual literature curation
Measurement: association by literature curation

Genes (34):
- LPL (lipoprotein lipase)
- LIPG (lipase G, endothelial type)
- CES1 (carboxylesterase 1)
- MOGAT3 (monoacylglycerol O-acyltransferase 3)
- APOB (apolipoprotein B)
- P4HB (prolyl 4-hydroxylase subunit beta)
- CPT1B (carnitine palmitoyltransferase 1B)
- APOE (apolipoprotein E)
- CPT1A (carnitine palmitoyltransferase 1A)
- MTTP (microsomal triglyceride transfer protein)
- DGAT2 (diacylglycerol O-acyltransferase 2)
- MGLL (monoglyceride lipase)
- PNLIPRP2 (pancreatic lipase related protein 2 (gene/pseudogene))
- PNLIPRP1 (pancreatic lipase related protein 1)
- LIPF (lipase F, gastric type)
- CETP (cholesteryl ester transfer protein)
- APOA5 (apolipoprotein A5)
- SLC27A1 (solute carrier family 27 member 1)
- LIPA (lipase A, lysosomal acid type)
- MOGAT2 (monoacylglycerol O-acyltransferase 2)
- PNLIP (pancreatic lipase)
- APOA4 (apolipoprotein A4)
- CEL (carboxyl ester lipase)
- APOA1 (apolipoprotein A1)
- PNPLA4 (patatin like domain 4, phospholipase and triacylglycerol lipase)
- DGAT1 (diacylglycerol O-acyltransferase 1)
- PLB1 (phospholipase B1)
- CD36 (CD36 molecule (CD36 blood group))
- PNPLA3 (patatin like domain 3, 1-acylglycerol-3-phosphate O-acyltransferase)
- CPT2 (carnitine palmitoyltransferase 2)
- LIPC (lipase C, hepatic type)
- APOC3 (apolipoprotein C3)
- MOGAT1 (monoacylglycerol O-acyltransferase 1)
- LIPE (lipase E, hormone sensitive type)

Link: http://www.hmdb.ca/metabolites/HMDB53281
